intracellular pH elevation
Rattus norvegicus, Gene Ontology annotations

Any process that increases the internal pH of a cell, corresponding to a decrease in hydrogen ion concentration.

Identifier: GO:0051454
Synonyms: cell pH elevation; cellular alkalinization; elevation of cellular pH; intracellular alkalinization; pH elevation in cell
Parent terms: is a regulation of intracellular pH
Child terms with annotated genes: lysosomal lumen pH elevation (5)
Aspect: biological process
Evidence codes: IEA electronic annotation; IMP mutant phenotype; ISO sequence orthology; ISS sequence or structural similarity

Genes annotated directly (4):
- Ca2 (carbonic anhydrase 2): involved in, IMP PMID:9665810
- Cftr (CF transmembrane conductance regulator): involved in, ISS; ISO
- Slc26a3 (solute carrier family 26 member 3): involved in, ISS; IEA; ISO
- Slc26a6 (solute carrier family 26 member 6): involved in, ISO

Further genes annotated to more specific terms (5):
Cln3, Oca2, Slc45a2, Slc7a11, Tmem175
